# thyroid gland (part 1 of 4)

Organism: Mus musculus
Source: Alliance of Genome Resources curated wild-type expression
Aspect: anatomical structure

Genes expressed here (1871):
- 1700003F12Rik: (TS28, knock-in reporter) PMID:24194600
- 1700088E04Rik: (TS28, knock-in reporter) PMID:24194600
- 4930563E22Rik: (TS28, knock-in reporter) PMID:24194600
- 9930012K11Rik: (TS28, knock-in reporter) PMID:24194600
- Aard: (TS28, knock-in reporter) PMID:24194600
- Abca1: (TS28, knock-in reporter) PMID:24194600
- Abca17: (TS28, knock-in reporter) PMID:24194600
- Abca3: (TS28, knock-in reporter) PMID:24194600
- Abcc2: (TS28, knock-in reporter) PMID:24194600
- Abcd2: (TS22, RNA in situ) PMID:14681479
- Abcf2: (TS22, RNA in situ) PMID:14681479
- Abcg1: (TS22, RNA in situ) PMID:14681479
- Abcg2 (ATP binding cassette subfamily G member 2 (Junior blood group)): (TS28, knock-in reporter) PMID:24194600
- Abhd8: (TS28, knock-in reporter) PMID:24194600
- Abitram: (TS28, knock-in reporter) PMID:24194600
- Abl1: (TS22, RNA in situ) PMID:14681479
- Abo (ABO, alpha 1-3-N-acetylgalactosaminyltransferase and alpha 1-3-galactosyltransferase): (TS28, knock-in reporter) PMID:24194600
- Abracl: (TS22, RNA in situ) PMID:14681479
- Acaa1a: (TS22, RNA in situ) PMID:14681479
- Acaa2: (TS22, RNA in situ) PMID:14681479
- Acaca: (TS22, RNA in situ) PMID:14681479; (TS23, RNA in situ) PMID:21267068
- Acad8: (TS22, RNA in situ) PMID:14681479
- Acad9: (TS22, RNA in situ) PMID:14681479
- Acadl: (TS22, RNA in situ) PMID:14681479
- Acadm (acyl-Coenzyme A dehydrogenase, medium chain): (TS22, RNA in situ) PMID:14681479; (TS28, knock-in reporter) PMID:24194600
- Acadvl: (TS22, RNA in situ) PMID:14681479
- Acap1: (TS28, knock-in reporter) PMID:24194600
- Acat2: (TS28, knock-in reporter) PMID:24194600; (TS22, RNA in situ) PMID:14681479
- Ache: (TS22, RNA in situ) PMID:14681479
- Ackr5: (TS28, knock-in reporter) PMID:24194600
- Acly: (TS22, RNA in situ) PMID:14681479
- Aco1 (aconitase 1): (TS22, RNA in situ) PMID:17626619; (TS22, RNA in situ) PMID:14681479
- Aco2: (TS22, RNA in situ) PMID:14681479; (TS22, RNA in situ) PMID:17626619
- Acot1: (TS22, RNA in situ) PMID:14681479; (TS23, RNA in situ) PMID:21267068
- Acot2: (TS22, RNA in situ) PMID:14681479
- Acot3: (TS22, RNA in situ) PMID:14681479
- Acot7: (TS22, RNA in situ) PMID:14681479; (TS23, RNA in situ) PMID:21267068
- Acox1 (acyl-Coenzyme A oxidase 1, palmitoyl): (TS22, RNA in situ) PMID:14681479
- Acsf2: (TS28, knock-in reporter) PMID:24194600
- Acsl1: (TS22, RNA in situ) PMID:14681479
- Acsl3: (TS22, RNA in situ) PMID:14681479
- Acsl5: (TS28, knock-in reporter) PMID:24194600; (TS23, RNA in situ) PMID:21267068; 1 more
- Acsm2: (TS28, knock-in reporter) PMID:24194600
- Acss1: (TS22, RNA in situ) PMID:14681479
- Actc1: (TS22, RNA in situ) PMID:14681479
- Actg1: (TS28, knock-in reporter) PMID:24194600
- Actr10: (TS22, RNA in situ) PMID:14681479
- Acvr1 (activin A receptor, type 1): (TS28, knock-in reporter) PMID:24194600
- Acvr1b: (TS28, knock-in reporter) PMID:24194600
- Acvr2b: (TS23, RNA in situ) PMID:21267068
- Acvrl1: (TS28, knock-in reporter)
- Adam11: (TS28, knock-in reporter) PMID:24194600
- Adam23: (TS28, knock-in reporter) PMID:24194600
- Adam28: (TS28, RT-PCR) PMID:11867223
- Adam32: (TS28, knock-in reporter) PMID:24194600
- Adamts1: (TS22, RNA in situ) PMID:14681479
- Adamts5: (TS28, knock-in reporter)
- Adamts9: (TS28, knock-in reporter) PMID:24194600
- Adar: (TS22, RNA in situ) PMID:14681479; (TS28, knock-in reporter) PMID:24194600
- Adat1: (TS22, RNA in situ) PMID:14681479
- Adck2: (TS28, knock-in reporter) PMID:24194600
- Adcy2: (TS22, RNA in situ) PMID:14681479
- Adcy4: (TS22, RNA in situ) PMID:14681479
- Adcy6: (TS28, knock-in reporter) PMID:24194600; (TS22, RNA in situ) PMID:14681479
- Adcy7: (TS28, knock-in reporter)
- Adcyap1r1 (adenylate cyclase activating polypeptide 1 receptor 1): (TS28, knock-in reporter) PMID:24194600
- Adgrb2: (TS28, knock-in reporter) PMID:24194600; (TS28, knock-in reporter)
- Adgrd1: (TS28, RT-PCR) PMID:31202927
- Adgre5: (TS28, knock-in reporter)
- Adgrf5: (TS28, RT-PCR) PMID:23590306
- Adh5: (TS22, RNA in situ) PMID:14681479
- Adi1 (acireductone dioxygenase 1): (TS22, RNA in situ) PMID:14681479; (TS23, RNA in situ) PMID:21267068
- Adipor1: (TS23, RNA in situ) PMID:15939384; (TS28, knock-in reporter) PMID:24194600; 1 more
- Adipor2: (TS28, knock-in reporter); (TS28, knock-in reporter) PMID:24194600
- Adk: (TS22, RNA in situ) PMID:14681479
- Adora1 (adenosine A1 receptor): (TS28, knock-in reporter) PMID:24194600
- Adsl: (TS22, RNA in situ) PMID:14681479
- Adss2: (TS22, RNA in situ) PMID:14681479
- Afap1l2 (actin filament associated protein 1-like 2): (TS28, knock-in reporter) PMID:24194600
- Aff1: (TS28, northern) PMID:16024815; (TS22, RNA in situ) PMID:14681479
- Aff4: (TS22, RNA in situ) PMID:14681479; (TS28, northern) PMID:16024815
- Ager (advanced glycosylation end product-specific receptor): (TS23, RNA in situ) PMID:21267068
- Agpat1: (TS28, knock-in reporter) PMID:24194600
- Agpat2: (TS22, RNA in situ) PMID:14681479
- Agpat5: (TS23, RNA in situ) PMID:21267068
- Ahcy: (TS22, RNA in situ) PMID:14681479
- Ahnak: (TS28, knock-in reporter) PMID:24194600
- AI837181: (TS28, knock-in reporter) PMID:24194600
- Aire: (TS22, RNA in situ) PMID:12466854
- Ak2: (TS22, RNA in situ) PMID:14681479
- Ak3: (TS22, RNA in situ) PMID:14681479
- Akap7: (TS28, knock-in reporter) PMID:24194600
- Akap8: (TS22, RNA in situ) PMID:14681479
- Akr1b1: (TS22, RNA in situ) PMID:14681479
- Akr1b8: (TS28, knock-in reporter) PMID:24194600
- Akr1d1: (TS28, knock-in reporter) PMID:24194600
- Akt1: (TS28, immunohistochemistry) PMID:20194734
- Aldh1a2: (TS22, RNA in situ) PMID:14681479
- Aldh2: (TS22, RNA in situ) PMID:14681479
- Aldh4a1: (TS22, RNA in situ) PMID:14681479
- Aldh7a1 (aldehyde dehydrogenase family 7, member A1): (TS22, RNA in situ) PMID:14681479
- Aldh9a1: (TS22, RNA in situ) PMID:14681479
- Aldoa: (TS28, knock-in reporter) PMID:24194600; (TS22, RNA in situ) PMID:17626619; 1 more
- Aldob (aldolase B, fructose-bisphosphate): (TS22, RNA in situ) PMID:17626619
- Aldoc: (TS22, RNA in situ) PMID:17626619
- Alg10: (TS28, knock-in reporter) PMID:24194600
- Alg14 (asparagine-linked glycosylation 14): (TS28, knock-in reporter) PMID:24194600
- Alg2 (ALG2 alpha-1,3/1,6-mannosyltransferase): (TS22, RNA in situ) PMID:14681479; (TS28, knock-in reporter) PMID:24194600
- Alg8: (TS22, RNA in situ) PMID:14681479
- Alk (anaplastic lymphoma kinase): (TS22, immunohistochemistry) PMID:16458083; (TS23, immunohistochemistry) PMID:16458083
- Alms1: (TS28, knock-in reporter) PMID:24194600
- Alpk3 (alpha-kinase 3): (TS28, knock-in reporter) PMID:24194600
- Amd1: (TS23, RNA in situ) PMID:21267068; (TS22, RNA in situ) PMID:14681479
- Amd2: (TS23, RNA in situ) PMID:21267068; (TS22, RNA in situ) PMID:14681479
- Ampd1: (TS28, knock-in reporter) PMID:24194600
- Ampd2 (adenosine monophosphate deaminase 2): (TS28, knock-in reporter) PMID:24194600
- Anapc13: (TS28, knock-in reporter) PMID:24194600
- Angptl3: (TS28, knock-in reporter) PMID:24194600
- Angptl4: (TS28, knock-in reporter) PMID:24194600
- Ankrd13c: (TS23, RNA in situ) PMID:21267068
- Ano1: (TS22, RNA in situ) PMID:14681479
- Anp32a (acidic nuclear phosphoprotein 32 family member A): (TS22, RNA in situ) PMID:14681479
- Anpep: (TS22, RNA in situ) PMID:14681479
- Anxa11: (TS22, RNA in situ) PMID:14681479
- Ap1ar: (TS28, knock-in reporter) PMID:24194600
- Ap2m1: (TS22, RNA in situ) PMID:14681479
- Ap4e1: (TS28, knock-in reporter) PMID:24194600
- Apex1: (TS23, RNA in situ) PMID:21267068
- Aph1a: (TS28, knock-in reporter) PMID:24194600
- Apln: (TS28, knock-in reporter) PMID:24194600
- Aplnr: (TS28, knock-in reporter) PMID:24194600
- Apobec3: (TS22, RNA in situ) PMID:14681479
- App: (TS22, RNA in situ) PMID:14681479; (TS22, RNA in situ) PMID:12466854
- Aprt: (TS22, RNA in situ) PMID:14681479
- Aptx: (TS28, knock-in reporter) PMID:24194600
- Aqp1 (aquaporin 1): (TS28, knock-in reporter) PMID:24194600
- Aqp11: (TS28, knock-in reporter) PMID:24194600
- Araf: (TS28, northern) PMID:1690378
- Arap1: (TS28, knock-in reporter) PMID:24194600
- Arf1: (TS28, knock-in reporter) PMID:24194600
- Arf3: (TS22, RNA in situ) PMID:14681479
- Arg2: (TS22, RNA in situ) PMID:14681479
- Arglu1: (TS28, RT-PCR) PMID:30698747
- Arhgap11a: (TS22, RNA in situ) PMID:14681479
- Arhgap5: (TS22, RNA in situ) PMID:14681479; (TS22, RNA in situ) PMID:17953485
- Arhgap8: (TS23, RNA in situ) PMID:21267068
- Arhgef12: (TS28, knock-in reporter) PMID:24194600
- Arhgef15 (Rho guanine nucleotide exchange factor 15): (TS28, knock-in reporter) PMID:24194600
- Arid1a: (TS23, RNA in situ) PMID:21267068
- Arih2: (TS28, knock-in reporter) PMID:24194600
- Arl15: (TS28, knock-in reporter) PMID:24194600
- Armc2: (TS28, knock-in reporter) PMID:24194600
- Arnt2: (TS25, RNA in situ) PMID:12502753
- Asb8: (TS28, knock-in reporter) PMID:24194600
- Ascc1: (TS25, RNA in situ) PMID:26924529
- Ascc2: (TS28, knock-in reporter) PMID:24194600
- Ascl1: (TS23, immunohistochemistry) PMID:21364918; (TS24, immunohistochemistry) PMID:21364918; 1 more
- Asf1a: (TS23, RNA in situ) PMID:21267068
- Ash2l: (TS28, knock-in reporter) PMID:24194600
- Asl: (TS22, RNA in situ) PMID:14681479
- Aspa: (TS22, RNA in situ) PMID:14681479
- Ass1: (TS22, RNA in situ) PMID:14681479
- Atf2: (TS28, knock-in reporter) PMID:24194600
- Atf5: (TS22, RNA in situ) PMID:14681479
- Atf6b: (TS22, RNA in situ) PMID:14681479; (TS28, knock-in reporter) PMID:24194600
- Atg13: (TS28, knock-in reporter) PMID:24194600
- Atg3: (TS28, knock-in reporter) PMID:24194600
- Atg4b: (TS28, knock-in reporter) PMID:24194600
- Atg9b: (TS28, knock-in reporter) PMID:24194600
- Atl2: (TS23, RNA in situ) PMID:21267068
- Atm: (TS22, RNA in situ) PMID:14681479
- Atn1: (TS28, knock-in reporter) PMID:24194600
- Atp11a: (TS25, RNA in situ) PMID:11015572; (TS23, RNA in situ) PMID:21267068
- Atp13a2: (TS28, knock-in reporter) PMID:24194600
- Atp1a1: (TS24, RNA in situ) PMID:8203495; (TS22, RNA in situ) PMID:14681479
- Atp1b1: (TS22, RNA in situ) PMID:14681479
- Atp2a2: (TS28, knock-in reporter) PMID:24194600
- Atp5f1a: (TS22, RNA in situ) PMID:14681479
- Atp5f1c: (TS22, RNA in situ) PMID:14681479
- Atp5f1d: (TS22, RNA in situ) PMID:14681479
- Atp5if1: (TS23, RNA in situ) PMID:21267068
- Atp5mc3: (TS22, RNA in situ) PMID:14681479
- Atp5mk (ATP synthase membrane subunit k): (TS28, knock-in reporter) PMID:24194600
- Atp5pb: (TS22, RNA in situ) PMID:14681479
- Atp5pd: (TS22, RNA in situ) PMID:14681479
- Atp5pf: (TS22, RNA in situ) PMID:14681479; (TS22, RNA in situ) PMID:12466854
- Atp5po: (TS28, knock-in reporter) PMID:24194600; (TS22, RNA in situ) PMID:12466854
- Atp6v0a1: (TS22, RNA in situ) PMID:14681479
- Atp6v0a4: (TS28, knock-in reporter) PMID:24194600
- Atp6v1c1: (TS22, RNA in situ) PMID:14681479
- Atp6v1d: (TS22, RNA in situ) PMID:14681479
- Atp8a1: (TS28, knock-in reporter)
- Atrn (attractin): (TS28, knock-in reporter) PMID:24194600
- Atrx: (TS22, RNA in situ) PMID:14681479
- AU021092: (TS28, knock-in reporter) PMID:24194600; (TS28, RNA in situ) PMID:20578903; 1 more
- Aurkb: (TS22, RNA in situ) PMID:14681479
- Axin2: (TS28, knock-in reporter) PMID:24194600
- Axl: (TS28, knock-in reporter)
- B3galt2: (TS28, knock-in reporter)
- B4galt4: (TS23, RNA in situ) PMID:21267068; (TS22, RNA in situ) PMID:14681479
- Bacc1: (TS28, knock-in reporter) PMID:24194600
- Bace2: (TS22, RNA in situ) PMID:14681479
- Bach1: (TS22, RNA in situ) PMID:14681479; (TS28, knock-in reporter) PMID:24194600
- Baiap2: (TS28, knock-in reporter) PMID:24194600
- Bambi: (TS22, RNA in situ) PMID:14681479
- Bbox1 (gamma-butyrobetaine hydroxylase 1): (TS28, knock-in reporter) PMID:24194600
- Bcat2: (TS22, RNA in situ) PMID:14681479
- Bckdhb: (TS22, RNA in situ) PMID:14681479
- Bcl3 (B cell leukemia/lymphoma 3): (TS28, knock-in reporter) PMID:24194600
- Bcl7a: (TS23, RNA in situ) PMID:21267068
- Bcs1l: (TS28, knock-in reporter) PMID:24194600
- Bdp1 (B double prime 1, subunit of RNA polymerase III transcription initiation factor IIIB): (TS22, RNA in situ) PMID:14681479
- Bex2: (TS21, RNA in situ) PMID:33100228
- Bex3: (TS21, RNA in situ) PMID:33100228
- Bex4: (TS28, knock-in reporter) PMID:24194600; (TS21, RNA in situ) PMID:33100228
- Bglap3: (TS23, RNA in situ) PMID:21267068; (TS28, RT-PCR) PMID:31202927
- Bhlhe40: (TS28, knock-in reporter) PMID:24194600
- Bhlhe41: (TS24, RNA in situ) PMID:12175508
- Birc5: (TS22, RNA in situ) PMID:14681479
- Bmp4: (TS28, knock-in reporter) PMID:24194600
- Bmp5: (TS22, RNA in situ) PMID:9475750
- Bmpr1a: (TS23, RNA in situ) PMID:7750489; (TS22, RNA in situ) PMID:14681479
- Bmpr1b: (TS23, RNA in situ) PMID:7750489
- Bnip3l: (TS22, RNA in situ) PMID:14681479
- Boc: (TS28, knock-in reporter) PMID:24194600
- Borcs6: (TS28, knock-in reporter) PMID:24194600
- Borcs8: (TS28, knock-in reporter) PMID:24194600
- Brca1: (TS23, RNA in situ) PMID:21267068; (TS22, RNA in situ) PMID:14681479
- Brwd1 (bromodomain and WD repeat domain containing 1): (TS22, RNA in situ) PMID:14681479; (TS22, RNA in situ) PMID:12466854
- Bsg: (TS23, RNA in situ) PMID:9639355
- Btbd1: (TS28, knock-in reporter) PMID:24194600
- Btbd16: (TS28, knock-in reporter) PMID:24194600
- Btbd3 (BTB domain containing 3): (TS28, knock-in reporter) PMID:24194600
- Btg3: (TS22, RNA in situ) PMID:12466854; (TS22, RNA in situ) PMID:14681479
- Btrc: (TS28, knock-in reporter) PMID:24194600
- Bub1 (BUB1, mitotic checkpoint serine/threonine kinase): (TS22, RNA in situ) PMID:14681479
- Bub1b: (TS22, RNA in situ) PMID:14681479; (TS23, RNA in situ) PMID:21267068
- Bzw2: (TS28, knock-in reporter) PMID:24194600
- C1qtnf12: (TS23, RNA in situ) PMID:21267068
- C1qtnf5: (TS28, knock-in reporter) PMID:24194600
- C2cd2: (TS22, RNA in situ) PMID:12466854
- C9: (TS28, knock-in reporter) PMID:24194600
- Ca15: (TS22, RNA in situ) PMID:14681479
- Ca2: (TS22, RNA in situ) PMID:14681479
- Ca8: (TS23, RNA in situ) PMID:21267068; (TS22, RNA in situ) PMID:14681479; 1 more
- Cab39l: (TS28, knock-in reporter) PMID:24194600
- Cacna1c: (TS28, knock-in reporter)
- Cacna1h: (TS23, RNA in situ) PMID:12060068
- Cacna1s: (TS28, knock-in reporter) PMID:24194600
- Cacnb2: (TS28, knock-in reporter) PMID:24194600
- Cad: (TS22, RNA in situ) PMID:14681479
- Calca: (TS25, immunohistochemistry) PMID:21364918; (TS23, immunohistochemistry) PMID:21364918; 6 more
- Calcb: (TS25, RNA in situ) PMID:19062206
- Calm1: (TS22, RNA in situ) PMID:14681479
- Calm2: (TS22, RNA in situ) PMID:14681479
- Calm3: (TS22, RNA in situ) PMID:14681479
- Capn7: (TS28, knock-in reporter)
- Capzb: (TS23, RNA in situ) PMID:21267068
- Cars1: (TS22, RNA in situ) PMID:14681479
- Casc3: (TS28, knock-in reporter) PMID:24194600
- Caskin2: (TS28, knock-in reporter) PMID:24194600
- Casp12: (TS28, knock-in reporter)
- Casp4: (TS28, knock-in reporter) PMID:24194600
- Casr: (TS26, RNA in situ) PMID:16167084; (TS21, RNA in situ) PMID:16167084
- Catsperz (cation channel sperm associated auxiliary subunit zeta): (TS28, knock-in reporter) PMID:24194600
- Cavin3: (TS28, knock-in reporter) PMID:24194600
- Cbfa2t2: (TS23, RNA in situ) PMID:21267068
- Cblc: (TS23, RNA in situ) PMID:21267068
- Cbln3: (TS28, knock-in reporter) PMID:24194600
- Cbr1: (TS22, RNA in situ) PMID:12466854; (TS22, RNA in situ) PMID:14681479
- Cbr3: (TS22, RNA in situ) PMID:12466854
- Cbx1: (TS22, RNA in situ) PMID:14681479
- Cbx5: (TS22, RNA in situ) PMID:14681479
- Ccdc178: (TS28, knock-in reporter) PMID:24194600
- Ccdc28b: (TS23, RNA in situ) PMID:21267068
- Cck: (TS28, knock-in reporter) PMID:24194600
- Cckar: (TS23, RNA in situ) PMID:21267068
- Ccl9: (TS28, knock-in reporter) PMID:24194600
- Ccn2: (TS24, immunohistochemistry) PMID:18481203
- Ccn5 (cellular communication network factor 5): (TS24, immunohistochemistry) PMID:18481203
- Ccnd2: (TS22, RNA in situ) PMID:14681479
- Ccnl2: (TS22, RNA in situ) PMID:14681479
- Ccnt2: (TS28, knock-in reporter) PMID:24194600
- Cct4 (chaperonin containing TCP1 subunit 4): (TS28, knock-in reporter) PMID:24194600
- Cct8: (TS22, RNA in situ) PMID:12466854
- Cd38: (TS22, RNA in situ) PMID:14681479
- Cd81: (TS22, RNA in situ) PMID:14681479
- Cda: (TS22, RNA in situ) PMID:14681479
- Cdc34: (TS28, knock-in reporter) PMID:24194600
- Cdc42: (TS28, knock-in reporter) PMID:24194600; (TS23, RNA in situ) PMID:21267068
- Cdc45 (cell division cycle 45): (TS22, RNA in situ) PMID:10051334
- Cdc50b: (TS28, knock-in reporter) PMID:24194600
- Cdca5: (TS22, RNA in situ) PMID:14681479; (TS28, knock-in reporter) PMID:24194600
- Cdca7: (TS22, RNA in situ) PMID:14681479
- Cdh1: (TS25, immunohistochemistry) PMID:21364918; (TS25, immunohistochemistry) PMID:18985716; 10 more
- Cdh11: (TS22, RNA in situ) PMID:14681479
- Cdh16: (TS23, RNA in situ) PMID:21267068
- Cdh2: (TS22, RNA in situ) PMID:14681479
- Cdh3: (TS22, RNA in situ) PMID:14681479
- Cdh4: (TS23, immunohistochemistry) PMID:12865344; (TS22, RNA in situ) PMID:14681479; 1 more
- Cdh5: (TS22, RNA in situ) PMID:14681479
- Cdk1: (TS22, RNA in situ) PMID:14681479
- Cdk13: (TS28, knock-in reporter) PMID:31440507
- Cdk2: (TS22, RNA in situ) PMID:14681479
- Cdk4: (TS22, RNA in situ) PMID:14681479
- Cdk5: (TS22, RNA in situ) PMID:14681479
- Cdk9: (TS28, knock-in reporter) PMID:24194600
- Cdkn1a: (TS28, knock-in reporter) PMID:24194600
- Cdkn1c: (TS21, immunohistochemistry) PMID:11677056; (TS22, RNA in situ) PMID:14681479
- Celsr2: (TS28, knock-in reporter)
- Cep164: (TS28, knock-in reporter) PMID:24194600
- Cers1: (TS28, knock-in reporter) PMID:24194600
- Ces1c: (TS22, RNA in situ) PMID:14681479
- Ces1d: (TS23, RNA in situ) PMID:21267068
- Ces1e: (TS22, RNA in situ) PMID:14681479
- Ces4a: (TS28, knock-in reporter) PMID:24194600
- Cetn3: (TS23, RNA in situ) PMID:21267068
- Cfap298: (TS22, RNA in situ) PMID:12466854
- Cfap410: (TS22, RNA in situ) PMID:14681479; (TS22, RNA in situ) PMID:12466854
- Cfap68: (TS28, knock-in reporter) PMID:24194600
- Cfap69: (TS28, knock-in reporter) PMID:24194600
- Chaf1b: (TS22, RNA in situ) PMID:14681479; (TS22, RNA in situ) PMID:12466854
- Chchd10: (TS23, RNA in situ) PMID:21267068
- Chd2: (TS22, RNA in situ) PMID:14681479; (TS22, RNA in situ) PMID:30277262
- Chd4: (TS28, knock-in reporter) PMID:24194600
- Chd8: (TS22, RNA in situ) PMID:30277262
- Chic2: (TS28, knock-in reporter) PMID:24194600
- Chlsn: (TS28, knock-in reporter) PMID:24194600
- Chpt1: (TS28, knock-in reporter) PMID:24194600
- Chrnb2: (TS22, RNA in situ) PMID:14681479
- Chst3: (TS28, knock-in reporter)
- Chst7: (TS28, northern) PMID:10913333
- Cib1: (TS28, knock-in reporter) PMID:24194600
- Cib2: (TS28, knock-in reporter) PMID:28663585
- Cilk1: (TS28, knock-in reporter) PMID:24194600
- Cimip6 (ciliary microtubule inner protein 6): (TS28, knock-in reporter) PMID:24194600
- Cited2: (TS22, RNA in situ) PMID:14681479
- Ciz1: (TS28, RT-PCR) PMID:22366453
- Ckap4: (TS28, knock-in reporter) PMID:24194600
- Clca3a2: (TS23, RNA in situ) PMID:21267068
- Clca3b: (TS23, RNA in situ) PMID:21267068
- Clcc1: (TS28, knock-in reporter) PMID:24194600
- Clcf1: (TS28, knock-in reporter) PMID:24194600
- Clcnka: (TS28, knock-in reporter) PMID:24194600
- Cldn12: (TS28, knock-in reporter) PMID:24194600
- Cldn14 (claudin 14): (TS22, RNA in situ) PMID:12466854
- Cldn3: (TS23, RNA in situ) PMID:21267068
- Cldn8: (TS22, RNA in situ) PMID:14681479
- Clec3b: (TS28, knock-in reporter) PMID:24194600
- Clk1: (TS28, northern) PMID:9307018
- Clk2 (CDC-like kinase 2): (TS28, northern) PMID:9307018
- Clk3: (TS28, northern) PMID:9307018
- Clk4: (TS28, northern) PMID:9307018
- Clmn: (TS23, RNA in situ) PMID:21267068
- Clpx: (TS28, knock-in reporter) PMID:24194600
- Clspn: (TS28, knock-in reporter) PMID:24194600
- Cmas: (TS22, RNA in situ) PMID:14681479
- Cmpk2: (TS28, knock-in reporter) PMID:24194600
- Cmtm8: (TS23, RNA in situ) PMID:21267068
- Cmtr2: (TS28, knock-in reporter) PMID:24194600
- Cnih1: (TS22, RNA in situ) PMID:14681479
- Cnot1: (TS22, RNA in situ) PMID:14681479
- Cnot6 (CCR4-NOT transcription complex, subunit 6): (TS22, RNA in situ) PMID:14681479
- Cnp: (TS28, knock-in reporter) PMID:24194600
- Cnr1: (TS22, RNA in situ) PMID:14681479
- Col18a1: (TS28, knock-in reporter) PMID:24194600; (TS22, RNA in situ) PMID:14681479
- Col1a2: (TS28, knock-in reporter) PMID:24194600
- Col4a1: (TS22, RNA in situ) PMID:14681479
- Col4a3: (TS28, knock-in reporter) PMID:24194600
- Col4a5: (TS23, RNA in situ) PMID:21267068
- Col6a1: (TS22, RNA in situ) PMID:14681479
- Comt: (TS28, knock-in reporter) PMID:24194600; (TS22, RNA in situ) PMID:14681479
- Copg1: (TS22, RNA in situ) PMID:14681479
- Cops2: (TS22, RNA in situ) PMID:14681479
- Coq2 (coenzyme Q2 4-hydroxybenzoate polyprenyltransferase): (TS28, knock-in reporter) PMID:24194600
- Cox4i1: (TS22, RNA in situ) PMID:14681479
- Cox6b1: (TS22, RNA in situ) PMID:14681479
- Cox6c: (TS22, RNA in situ) PMID:14681479
- Cox7c: (TS28, knock-in reporter) PMID:24194600; (TS22, RNA in situ) PMID:14681479
- Coxfa4: (TS22, RNA in situ) PMID:14681479
- Cpap: (TS23, RNA in situ) PMID:21267068
- Cpd: (TS22, RNA in situ) PMID:14681479
- Cpxm1: (TS22, RNA in situ) PMID:14681479
- Cr1l: (TS23, RNA in situ) PMID:21267068; (TS28, knock-in reporter) PMID:24194600
- Crat: (TS22, RNA in situ) PMID:14681479
- Creld2: (TS28, knock-in reporter) PMID:24194600
- Cript: (TS28, knock-in reporter) PMID:24194600
- Crls1: (TS22, RNA in situ) PMID:14681479
- Cryaa (crystallin, alpha A): (TS22, RNA in situ) PMID:12466854
- Cryba2: (TS23, RNA in situ) PMID:21267068
- Cryge: (TS28, knock-in reporter) PMID:24194600
- Crym: (TS28, knock-in reporter) PMID:24194600
- Cryzl1: (TS22, RNA in situ) PMID:14681479
- Cs: (TS22, RNA in situ) PMID:14681479; (TS22, RNA in situ) PMID:17626619
- Csgalnact1: (TS22, RNA in situ) PMID:14681479
- Csk: (TS28, knock-in reporter) PMID:24194600
- Csl: (TS22, RNA in situ) PMID:14681479; (TS22, RNA in situ) PMID:17626619
- Csnk1a1: (TS23, RNA in situ) PMID:21267068
- Csnk1d: (TS23, RNA in situ) PMID:21267068
- Csnk2a1: (TS23, RNA in situ) PMID:21267068; (TS22, RNA in situ) PMID:14681479
- Csnk2a2: (TS22, RNA in situ) PMID:14681479; (TS23, RNA in situ) PMID:21267068
- Csnk2b: (TS23, RNA in situ) PMID:21267068
- Csrp1: (TS22, RNA in situ) PMID:14681479
- Cstb: (TS22, RNA in situ) PMID:12466854; (TS22, RNA in situ) PMID:14681479
- Ctdsp1: (TS28, knock-in reporter) PMID:24194600
- Ctdspl: (TS28, knock-in reporter) PMID:24194600
- Ctdspl2: (TS28, knock-in reporter) PMID:24194600
- Ctnna1: (TS22, RNA in situ) PMID:14681479
- Ctnna2: (TS23, RNA in situ) PMID:21267068
- Ctnnb1: (TS22, RNA in situ) PMID:14681479; (TS23, immunohistochemistry) PMID:12865344; 3 more
- Ctnnbip1: (TS23, RNA in situ) PMID:21267068
- Ctps1: (TS22, RNA in situ) PMID:14681479
- Ctps2: (TS22, RNA in situ) PMID:14681479
- Cts6: (TS28, knock-in reporter) PMID:24194600
- Ctse: (TS23, RNA in situ) PMID:21267068
- Ctsh: (TS28, knock-in reporter) PMID:24194600
- Cttn: (TS28, knock-in reporter) PMID:24194600
- Cul4a: (TS28, knock-in reporter) PMID:24194600
- Cux1: (TS22, RNA in situ) PMID:14681479
- Cwc27: (TS28, knock-in reporter) PMID:24194600
- Cxcl12: (TS28, knock-in reporter) PMID:24194600; (TS22, RNA in situ) PMID:14681479
- Cxcl2: (TS21, immunohistochemistry) PMID:11444905
- Cxcr2: (TS21, immunohistochemistry) PMID:11444905
- Cxcr4: (TS19, RNA in situ) PMID:10479460
- Cxxc4: (TS23, RNA in situ) PMID:21267068
- Cyb5d1: (TS28, knock-in reporter) PMID:24194600
- Cyb5r3: (TS28, knock-in reporter) PMID:24194600
- Cybrd1: (TS28, knock-in reporter) PMID:24194600
- Cyp26b1: (TS22, RNA in situ) PMID:14681479
- Cyp2ab1: (TS28, knock-in reporter) PMID:24194600
- Cyp2e1: (TS28, knock-in reporter) PMID:24194600
- Cyp3a11: (TS22, RNA in situ) PMID:14681479
- Cyp4f13: (TS22, RNA in situ) PMID:14681479
- Cyp4f16 (cytochrome P450, family 4, subfamily f, polypeptide 16): (TS28, knock-in reporter) PMID:24194600
- Cyren: (TS28, knock-in reporter) PMID:24194600
- D1Pas1: (TS28, knock-in reporter) PMID:24194600
- Daam2: (TS28, knock-in reporter) PMID:24194600
- Dab1: (TS22, RNA in situ) PMID:14681479
- Dap3: (TS25, RNA in situ) PMID:11017876
- Dapk1: (TS28, knock-in reporter) PMID:24194600
- Dars1: (TS22, RNA in situ) PMID:14681479
- Dazap1: (TS22, RNA in situ) PMID:14681479
- Dbf4: (TS28, knock-in reporter) PMID:24194600
- Dbn1: (TS28, knock-in reporter) PMID:24194600
- Dbr1: (TS28, knock-in reporter) PMID:24194600; (TS23, RNA in situ) PMID:21267068
- Dbt: (TS22, RNA in situ) PMID:14681479
- Dcaf10: (TS28, knock-in reporter) PMID:24194600
- Dcaf17: (TS23, RNA in situ) PMID:21267068
- Dcn (decorin): (TS22, RNA in situ) PMID:14681479
- Dcps: (TS28, knock-in reporter) PMID:24194600
- Dctd: (TS22, RNA in situ) PMID:14681479
- Dctn2 (dynactin 2): (TS28, knock-in reporter) PMID:24194600
- Dcxr: (TS28, knock-in reporter) PMID:24194600
- Ddit3 (DNA-damage inducible transcript 3): (TS28, knock-in reporter) PMID:24194600
- Ddrgk1: (TS28, knock-in reporter) PMID:24194600
- Ddt: (TS28, knock-in reporter) PMID:24194600
- Ddx39a (DEAD box helicase 39a): (TS28, knock-in reporter) PMID:24194600
- Ddx3x: (TS22, RNA in situ) PMID:14681479
- Ddx5: (TS22, RNA in situ) PMID:14681479
- Dennd2d: (TS28, knock-in reporter) PMID:24194600
- Desi2: (TS26, immunohistochemistry) PMID:23567336
- Deup1: (TS28, knock-in reporter) PMID:24194600
- Dgka: (TS23, RNA in situ) PMID:21267068
- Dhcr24: (TS22, RNA in situ) PMID:14681479; (TS23, RNA in situ) PMID:21267068
- Dhx16: (TS28, knock-in reporter) PMID:24194600
- Dhx29: (TS28, knock-in reporter) PMID:24194600
- Dhx30: (TS28, knock-in reporter) PMID:24194600
- Dhx9: (TS23, RNA in situ) PMID:21267068
- Dicer1: (TS28, knock-in reporter) PMID:24194600
- Dio1: (TS28, RT-PCR) PMID:24265449; (TS26, RT-PCR) PMID:16150900

Identifier: EMAPA:17068
Parent terms: is a foregut gland; is a endocrine gland; part of gut
Child terms with annotated genes: thyroglossal duct (5); thyroid gland isthmus (2); thyroid gland lobe (9); ultimobranchial body (5); thyroid gland follicle (6)
